Organism: Homo sapiens
Source: Enrichr library Rare Diseases AutoRIF Gene Lists
Set type: genes associated with a disease
Resource: https://amp.pharm.mssm.edu/geneshot/

Genes (40):
ACTA2, ACTG2, ALPI, AQP2, AVP, AVPR2, BAD, BAX, BCR, C3, CHRNA3, CHRNB4, CIC, CISD2, CTNS, EGFR, FRY, GLI2, GPI, GRP, HP, HPSE2, KIT, LARS1, LMOD1,
LRIG2, MAL, MYH11, MYL9, MYLK, PENK, PGP, POLE, RBPMS, RBPMS2, SRI, TP63, TRIO, VIP, WFS1

Set: Megaduodenum and/or megacystis
